# BL3439 (MIS12)

Organism: Homo sapiens
Source: Harmonizome dataset NURSA Protein Complexes
Set type: protein complex
Association: protein-protein complex associations by identification of protein in complex recovered using IP-MS
Measurement: protein complex by immuno-precipitation followed by mass spectrometry

Genes (80):
ACTC1, ACTG1, ACTG2, ANXA2, CALML3, CALML5, CALU, CASP14, CCDC25, CCT2, CKAP5, CLASP1, CLASP2, CNOT1, CSTA, DCD, DDX5, DSG1, DSP, DYNC1H1, EEF1A1, EEF1A2, EEF1G, EIF4G1, FHL3,
FLACC1, FLG, FLG2, GAPVD1, GTF2F1, GTPBP10, HDAC2, HNRNPK, HSP90AA1, HSP90AB1, HSPA1B, HSPA2, HSPA5, HSPA6, HSPA8, HSPB1, JUP, KCNAB2, KCTD15, LDLR, LYZ, MIS12, MKI67, MYG1, MYH11,
MYH9, NDRG1, NPM1, PCBP1, PCBP2, PCMT1, PCMTD1, PMF1, POLR1C, POLR1E, POLR2E, RUVBL2, S100A7, SEPTIN7, SEPTIN9, SERPINB3, SERPINB4, SLC4A8, SRSF7, TGM1, TOP2A, TRIM39, TUBA1C, TUBA3E, TUBB,
TUBB2A, TUBB4B, TUBB6, UBA52, VIM
